Organism: Homo sapiens
Source: DisGeNET, all sources
Class: Neoplastic Process

Score below 0.1, mostly text-mined (8):
PARP1 CCND3 IFNAR1 PKHD1 PLAT PTEN RAC1 CDC42BPA

Disease: Skin Papilloma
UMLS: C0347390
